microRNA set: Ap1s2
Species: Mus musculus
Database: miEAA, miRTarBase mature

microRNAs (5):
- mmu-miR-340-5p
- mmu-miR-30e-5p
- mmu-miR-758-3p
- mmu-miR-9-5p
- mmu-miR-26a-5p
